Organism: Homo sapiens
Source: DSigDB
Evidence: approved drug, PubChem bioassay activity

Targets (7):
- EIF4H (eukaryotic translation initiation factor 4H)
- UHRF1 (ubiquitin like with PHD and ring finger domains 1)
- POLH (DNA polymerase eta): Potency 2.5119 uM
- PABPC1 (poly(A) binding protein cytoplasmic 1)
- POLI (DNA polymerase iota): Potency 39.8107 uM
- CTDSP1 (CTD small phosphatase 1): IC50 2.086 uM
- PSIP1 (PC4 and SRSF1 interacting protein 1)

Compound: CEFUROXIME SODIUM
